Gene list: spasms
Species: Homo sapiens
Database: Harmonizome dataset GeneRIF Biological Term Annotations
Set type: biological term
Association: gene-biological term associations from literature-supported statements describing functions of genes
Measurement: association by literature curation

Genes (18):
- TSC1 (TSC complex subunit 1)
- STXBP1 (syntaxin binding protein 1)
- KCNJ11 (potassium inwardly rectifying channel subfamily J member 11)
- CDKL5 (cyclin dependent kinase like 5)
- TSC2 (TSC complex subunit 2)
- ARX (aristaless related homeobox)
- ABCB1 (ATP binding cassette subfamily B member 1)
- MBD5 (methyl-CpG binding domain protein 5)
- MAGI2 (membrane associated guanylate kinase, WW and PDZ domain containing 2)
- MC2R (melanocortin 2 receptor)
- YWHAG (tyrosine 3-monooxygenase/tryptophan 5-monooxygenase activation protein gamma)
- IGF1 (insulin like growth factor 1)
- SCN2A (sodium voltage-gated channel alpha subunit 2)
- MC4R (melanocortin 4 receptor)
- NDP (norrin cystine knot growth factor NDP)
- NOS3 (nitric oxide synthase 3)
- NR3C1 (nuclear receptor subfamily 3 group C member 1)
- FOXG1 (forkhead box G1)
